GO term: ciliary rootlet
Species: Xenopus laevis
Database: Gene Ontology annotations
Description: A cytoskeleton-like structure, originating from the basal body at the proximal end of a cilium, and extending proximally toward the cell nucleus. Rootlets are typically 80-100 nm in diameter and contain cross striae distributed at regular intervals of approximately 55-70 nm.
Identifier: GO:0035253
Synonyms: cilial rootlet; cilium rootlet
Parent terms: is a cellular anatomical structure; part of cytoskeleton; part of cilium
Aspect: cellular component
Evidence codes: IDA direct assay

Genes annotated directly (2):
- dvl2.L (dishevelled segment polarity protein 2 L homeolog): located in, IDA PMID:18552847
- mapk15.L (mitogen-activated protein kinase 15 L homeolog): located in, IDA PMID:25823377
